Organism: Mus musculus (genes given as human orthologs)
Source: Harmonizome dataset MPO Gene-Phenotype Associations
Set type: phenotype
Association: gene-phenotype associations from phenotyping studies of knockout mice
Measurement: association by various assays depending on phenotype

Genes (13):
- ADM (adrenomedullin)
- CALCRL (calcitonin receptor like receptor)
- COMT (catechol-O-methyltransferase)
- FBN1 (fibrillin 1)
- HCST (hematopoietic cell signal transducer)
- IFNG (interferon gamma)
- IFNGR1 (interferon gamma receptor 1)
- IL11RA (interleukin 11 receptor subunit alpha)
- IL15 (interleukin 15)
- IL2RG (interleukin 2 receptor subunit gamma)
- ITGB7 (integrin subunit beta 7)
- LIF (LIF interleukin 6 family cytokine)
- TYROBP (transmembrane immune signaling adaptor TYROBP)

Gene list: abnormal placenta metrial gland morphology
any structural anomaly in the group of granular epithelial cells in the uterine muscle beneath the placenta that develops during pregnancy in rodents and some other species, but not in primates (Mammalian Phenotype Ontology, MP_0010776)
Link: http://www.informatics.jax.org/searches/Phat.cgi?id=MP:0010776
